Human respiratory syncytial virus S2: curated Gene Ontology annotations
Source: UniProt-GOA
Evidence codes: IDA direct assay; ISS sequence or structural similarity

chloride channel activity (molecular function, GO:0005254)
- SH (Small hydrophobic protein): enables, IDA PMID:25100835

outward rectifier potassium channel activity (molecular function, GO:0015271)
- SH: enables, IDA PMID:25100835

potassium channel activity (molecular function, GO:0005267)
- SH: enables, IDA PMID:22621926

sodium channel activity (molecular function, GO:0005272)
- SH: enables, IDA PMID:22621926

host cell Golgi membrane (cellular component, GO:0044178)
- SH: located in, ISS

host cell cytoplasm (cellular component, GO:0030430)
- 1C (Non-structural protein 1): located in, ISS
- M (Matrix protein): located in, ISS

host cell endoplasmic reticulum membrane (cellular component, GO:0044167)
- SH: located in, ISS

host cell mitochondrion (cellular component, GO:0033650)
- 1C: located in, ISS

host cell nucleus (cellular component, GO:0042025)
- 1C: located in, ISS
- M: located in, ISS

host cell plasma membrane (cellular component, GO:0020002)
- SH: located in, ISS
- M: located in, ISS

virion membrane (cellular component, GO:0055036)
- SH: located in, ISS
